Organism: Homo sapiens
Source: miEAA, miRPathDB GO Biological process mature

microRNAs (22):
- hsa-miR-449a
- hsa-miR-199a-5p
- hsa-miR-365a-3p
- hsa-miR-125a-5p
- hsa-miR-205-5p
- hsa-miR-138-5p
- hsa-miR-155-5p
- hsa-miR-181a-5p
- hsa-miR-223-3p
- hsa-miR-33a-5p
- hsa-miR-892b
- hsa-miR-708-5p
- hsa-miR-31-5p
- hsa-miR-96-5p
- hsa-miR-143-3p
- hsa-miR-29a-3p
- hsa-miR-490-5p
- hsa-let-7a-5p
- hsa-miR-34a-5p
- hsa-miR-95-3p
- hsa-miR-152-3p
- hsa-miR-126-3p

microRNA set: response to mineralocorticoid
